Relations of Homo sapiens LMAN2 in curated interaction databases, through Pathway Commons

LMAN2 interacts with AKT2 (IntAct/BioGRID) [PMID 34591612]; ANTXR1 (BioGRID) [PMID 33961781]; AOC3 (BioGRID) [PMID 33961781]; ARF4 (BioGRID) [PMID 35271311]; ARF5 (BioGRID) [PMID 35271311]; ATF6 (BioGRID) [PMID 33961781]; ATP13A2 (IntAct/BioGRID) [PMID 22645275]; ATP4A (BioGRID) [PMID 17255364]; B3GNT3 (BioGRID) [PMID 33961781]; BAP1 (BioGRID) [PMID 29686263]; BIRC3 (BioGRID) [PMID 30948266]; CACNA2D1 (BioGRID) [PMID 26186194]; CALD1 (BioGRID) [PMID 35271311]; CANX (BioGRID) [PMID 35271311]; CCDC47 (BioGRID) [PMID 35271311]; CCDC8 (BioGRID) [PMID 24711643]; CCNF (BioGRID) [PMID 36114006]; CENPH (IntAct/BioGRID) [PMID 26186194, 28514442, 33961781]; CFTR (IntAct/BioGRID) [PMID 26618866, 36012204]; CHST8 (BioGRID) [PMID 33961781]; CLEC16A (BioGRID) [PMID 36538041]; COPS5 (BioGRID) [PMID 31950832]; CTBP1 (IntAct) [PMID 31041561]; EMC1 (BioGRID) [PMID 27342126]; EMC2 (BioGRID) [PMID 27342126].
LMAN2 interacts with EMC4 (BioGRID) [PMID 27342126]; ESR2 (BioGRID) [PMID 29509190]; FGFR1 (BioGRID) [PMID 18022941]; FLOT1 (BioGRID) [PMID 22939629]; FLT3 (IntAct/BioGRID) [PMID 32707033]; FRAT1 (BioGRID) [PMID 21988832]; FSCN1 (BioGRID) [PMID 31298480]; FZR1 (BioGRID) [PMID 33306668]; GORASP2 (BioGRID) [PMID 35271311]; GPC3 (IntAct/BioGRID) [PMID 26186194, 28514442, 33961781]; GSK3B (BioGRID) [PMID 30711629]; HEATR3 (IntAct/BioGRID) [PMID 26186194, 28514442, 33961781]; HNRNPH1 (BioGRID) [PMID 26760575]; HSCB (IntAct/BioGRID) [PMID 28380382]; ISG15 (BioGRID) [PMID 16009940]; ITFG1 (BioGRID) [PMID 25437307]; ITGAD (BioGRID) [PMID 33961781]; KCNK3 (IntAct) [PMID 36012204]; LDLRAD1 (BioGRID) [PMID 33961781]; LGALS9 (BioGRID) [PMID 31995728]; LMBR1L (BioGRID) [PMID 31073040]; LNX1 (BioGRID) [PMID 29121065]; LRRC59 (BioGRID) [PMID 34079125]; MAPK9 (BioGRID) [PMID 21988832]; MOV10 (BioGRID) [PMID 22658674].
LMAN2 interacts with NDUFS2 (BioGRID) [PMID 26344197]; NDUFS3 (BioGRID) [PMID 26344197]; NPC1 (BioGRID) [PMID 33144569]; NTRK1 (BioGRID) [PMID 25921289]; NXF1 (BioGRID) [PMID 22658674]; P2RY6 (IntAct/BioGRID) [PMID 30833792]; PDIA4 (BioGRID) [PMID 34079125]; PDIA6 (BioGRID) [PMID 26344197]; PEBP1 (IntAct/BioGRID) [PMID 31980649]; PLXNB2 (IntAct/BioGRID) [PMID 26186194, 28514442, 33961781]; PODXL2 (BioGRID) [PMID 33961781]; POMK (IntAct/BioGRID) [PMID 32707033]; RAB1A (BioGRID) [PMID 35271311]; RB1CC1 (BioGRID) [PMID 34226595]; RER1 (BioGRID) [PMID 35271311]; RNF128 (BioGRID) [PMID 32614325]; RNF4 (BioGRID) [PMID 29180619]; RPA1 (BioGRID) [PMID 24332808]; RPA2 (BioGRID) [PMID 24332808]; RPA3 (BioGRID) [PMID 24332808]; SCYL1 (BioGRID) [PMID 35271311]; SEC61B (BioGRID) [PMID 34079125, 35271311]; SLC4A2 (BioGRID) [PMID 33961781]; SMIM22 (IntAct) [PMID 29765154]; SPPL2B (IntAct/BioGRID) [PMID 28514442, 33961781].
LMAN2 interacts with SUPT5H (IntAct/BioGRID) [PMID 21988832]; SYNE3 (BioGRID) [PMID 34079125]; TEX101 (IntAct/BioGRID) [PMID 30097533]; TGOLN2 (BioGRID) [PMID 35696571]; TM9SF4 (BioGRID) [PMID 26344197]; TMED10 (BioGRID) [PMID 26344197]; TMED2 (BioGRID) [PMID 26344197, 35271311]; TMEM106B (BioGRID) [PMID 33545068]; TMEM205 (BioGRID) [PMID 33961781]; TNIP2 (BioGRID) [PMID 27609421]; TOR1B (BioGRID) [PMID 33961781]; TRIM67 (BioGRID) [PMID 36215168]; TTYH1 (BioGRID) [PMID 33961781]; TTYH3 (BioGRID) [PMID 26186194]; UBL4A (BioGRID) [PMID 23246001]; UNC93B1 (IntAct/BioGRID) [PMID 30833792]; VAPA (BioGRID) [PMID 34079125]; VIRMA (BioGRID) [PMID 29507755]; YIPF5 (BioGRID) [PMID 35271311]; YWHAG (HPRD) [PMID 15324660]; ZNF598 (BioGRID) [PMID 28685749]; ZRANB1 (BioGRID) [PMID 35944360].